GO term: 3'-phosphoadenosine 5'-phosphosulfate binding
Species: Sus scrofa
Database: Gene Ontology annotations
Description: Binding to 3'-phosphoadenosine 5'-phosphosulfate (PAPS), a naturally occurring mixed anhydride. It is an intermediate in the formation of a variety of sulfo compounds in biological systems.
Identifier: GO:0050656
Synonyms: 3'-phosphoadenosine 5'-phosphosulphate binding; 3'-phosphoadenylyl-sulfate binding; adenosine 3'-phosphate 5'-phosphosulfate binding; PAPS binding; phosphoadenosine phosphosulfate binding
Parent terms: is a adenyl ribonucleotide binding; is a anion binding; is a sulfur compound binding
Aspect: molecular function
Evidence codes: IEA electronic annotation

Genes annotated directly (2):
- SULT1C3 (sulfotransferase family 1C member 3): enables, IEA
- CHST15 (carbohydrate sulfotransferase 15): enables, IEA
